# PMC6547541-13059 2019 1713 MOESM2 ESM.xlsx-Betw DN-Unnamed 23

Organism: Homo sapiens
Source: Enrichr library Rummagene signatures
Set type: gene sets mined from supplementary tables of open-access papers
Resource: https://rummagene.com/

Labelled down (320):
BCL6, BUD23, C1QTNF1, C6, CAMK1, CAMK1D, CCNH, CCT2, CDC34, CDC6, CDH13, CDK9, CDX2, CHMP1A, CHN1, CHPT1, CLCN6, COX7A2L, CRK, CTDSP1, CTHRC1, CTNNA2, CTNNBIP1, CTNND1, CX3CL1,
CXXC5, DDX25, DDX5, DHRS7B, DIDO1, DNAJA2, DNAJC1, DNM2, DVL3, E2F1, E2F3, E2F7, EGLN2, EIF4E1B, EIF4E2, EIF4G1, EIF4H, ELK3, ENC1, ERBB2, ERG, ERH, ESR1, ESRRA, ESYT1,
ETS1, EXOSC5, F2RL1, FARSA, FDX1, FHL3, FKBP8, FLII, FZD2, GATA2, GGNBP2, GHSR, GLO1, GMCL1, GMCL2, GRB2, GRIN2A, GSPT1, GTF2H4, H1-2, HAP1, HEPACAM2, HEXIM1, HEYL, HIF1A,
HMG20B, HMGA1, HNRNPC, HNRNPCL1, HNRNPCL2, HNRNPCL4, HNRNPR, HNRNPUL1, HSPA8, IARS1, IFITM1, IFITM3, IGF2, IMP3, INPPL1, INSM1, IRAK1, IRF5, IRF7, ITGB6, JUN, JUP, KARS1, KCNA3, KCNH1,
KCNS3, KHSRP, KIAA1191, KLHDC8A, LAMA2, LDHA, LEPR, LMNA, LMO4, LSM14A, LUC7L2, MAF1, MAGED2, MAN1B1, MAN2B1, MAP3K5, MATR3, MCM3, MECP2, MED1, MED12, MED31, MGP, MICAL2, MMP11,
MMP2, MNDA, MNT, MORF4L2, MPV17L2, MRTFA, MSX2, MTA2, MUC1, MYBBP1A, MYD88, MYO1C, NAA60, NCOA4, NEK4, NEUROD1, NFE2L2, NFKB2, NFKBIB, NFKBIL1, NFYC, NME1-NME2, NME2, NME2P1, NOSTRIN,
NOTCH3, NPNT, NR1H2, NR1H4, NR5A2, NSD3, NUCLEOLIN, NUP85, NUP88, OLFM1, OTUD7B, OVOL1, PARP10, PAWR, PBX1, PCSK1, PGD, PIEZO1, PIGS, PIH1D1, PIM1, PINK1, PIP4P2, PIWIL2, PLCB4,
PNMA2, PNRC1, POLD1, POLD4, POLDIP3, POLR2A, POLR2H, PPM1G, PPRC1, PRDM16, PRKAR1A, PRLR, PRRX1, PRSS1, PRSS2, PRSS3, PRSS3P2, PSMB10, PSMD2, PSMD3, PSMD7, PTPN22, PTPN9, PYHIN1, RAB11B,
RAB27A, RAB2A, RAB6A, RAB6C, RAB6D, RALA, RALY, RASD1, RBM14, RBM14-RBM4, RBM15B, RBM39, RBPMS2, REL, RELA, RHOG, RNF144A, RNF25, RNF40, RPS2, RPS23, RTF1, RUNX1, RUVBL2, S1PR3,
SAFB, SAFB2, SAP18, SCRT1, SCRT2, SDF4, SELENOT, SEMA3E, SEPHS2, SETD7, SFPQ, SFRP5, SHROOM3, SIGMAR1, SIRT7, SIX2, SKIC2, SKP1, SLC12A7, SLC16A9, SLC22A16, SLC4A2, SLC9A1, SMARCA4, SMARCB1,
SMARCC1, SMARCD1, SMO, SNCA, SNRNP70, SNRPN, SNURF, SNX6, SOD2, SPOP, SPPL3, SRCAP, SREBF2, SRPK1, SRSF9, SSB, SSU72, SUPT4H1, SYNPO, SYT13, SZT2, TADA3, TAF11, TAF6, TANK,
TAPBP, TCF3, TCIRG1, TFE3, TGIF1, TGIF2, THUMPD3, TICAM1, TNIP1, TP53INP2, TRADD, TRAF7, TRIM25, TRIM32, TRIM38, TRIM9, TRPV4, TTYH3, TUBB4A, TXNL1, UBA7, UBAP2, USP11, USP16, VPS72,
WDR1, WDR5, WDR87, WWC1, XRCC6, YAP1, YDJC, YTHDF2, YWHAQ, ZBTB45, ZBTB7A, ZC3H12A, ZNF205, ZNF207, ZNF219, ZNF444, ZNF524, ZNF593, ZNF598, ZP1

Study: PMC6547541
